Organism: Caenorhabditis elegans
Source: Gene Ontology annotations
Aspect: biological process
Evidence codes: IDA direct assay; IMP mutant phenotype

Genes annotated directly (1):
- skr-1 (Skp1-related protein): involved in, IDA PMID:17626846; IMP PMID:17626846

Further genes annotated to more specific terms (8):
ced-3, ced-4, ced-9, dmd-10, dmd-5, egl-1, gsnl-1, ric-7

GO term: regulation of synapse pruning
Any process that modulates the frequency, rate or extent of synapse pruning.
Identifier: GO:1905806
Synonyms: regulation of synapse clearance; regulation of synapse disassembly; regulation of synapse elimination; regulation of synapse removal
Parent terms: is a regulation of synapse organization
Regulates: regulates synapse pruning
Child terms with annotated genes: negative regulation of synapse pruning (2); positive regulation of synapse pruning (6)
